# immune receptor activity

Organism: Rattus norvegicus
Source: Gene Ontology annotations
Aspect: molecular function
Evidence codes: IBA biological aspect of ancestor; ISO sequence orthology

Receiving a signal and transmitting it in a cell to initiate an immune response.

Genes annotated directly (2):
- Fcgr3a (Fc gamma receptor 3A): enables, ISO
- Ncr3 (natural cytotoxicity triggering receptor 3): enables, ISO

Genes annotated directly: enables, IBA (6):
- Ncr1 (natural cytotoxicity triggering receptor 1)
- Gp6 (glycoprotein 6)
- Rdh13 (retinol dehydrogenase 13)
- Lair1 (leukocyte-associated immunoglobulin-like receptor 1)
- Kir3dl1 (killer cell immunoglobulin like receptor, three Ig domains and long cytoplasmic tail 1)
- Lilrb4 (leukocyte immunoglobulin like receptor B4)

Further genes annotated to more specific terms (137):
- Ackr1 (atypical chemokine receptor 1 (Duffy blood group))
- Ackr2 (atypical chemokine receptor 2)
- Ackr3 (atypical chemokine receptor 3)
- Ackr4 (atypical chemokine receptor 4)
- C3ar1 (complement C3a receptor 1)
- C5ar1 (complement C5a receptor 1)
- C5ar2 (complement C5a receptor 2)
- Ccr1 (C-C motif chemokine receptor 1)
- Ccr10 (C-C motif chemokine receptor 10)
- Ccr1l1 (chemokine (C-C motif) receptor 1-like 1)
- Ccr2 (C-C motif chemokine receptor 2)
- Ccr3 (C-C motif chemokine receptor 3)
- Ccr4 (C-C motif chemokine receptor 4)
- Ccr5 (C-C motif chemokine receptor 5)
- Ccr6 (C-C motif chemokine receptor 6)
- Ccr7 (C-C motif chemokine receptor 7)
- Ccr8 (C-C motif chemokine receptor 8)
- Ccr9 (C-C motif chemokine receptor 9)
- Ccrl2 (C-C motif chemokine receptor like 2)
- Cd160 (CD160 molecule)
- Cd247 (Cd247 molecule)
- Cd3d (CD3 delta subunit of T-cell receptor complex)
- Cd3e (CD3 epsilon subunit of T-cell receptor complex)
- Cd3g (CD3 gamma subunit of T-cell receptor complex)
- Cd4 (Cd4 molecule)
- Cd44 (CD44 molecule)
- Cd74 (CD74 molecule)
- Cmklr1 (chemerin chemokine-like receptor 1)
- Cntfr (ciliary neurotrophic factor receptor)
- Cr2 (complement C3d receptor 2)
- Crlf1 (cytokine receptor-like factor 1)
- Crlf2 (cytokine receptor-like factor 2)
- Csf2ra (colony stimulating factor 2 receptor subunit alpha)
- Csf2rb (colony stimulating factor 2 receptor subunit beta)
- Csf3r (colony stimulating factor 3 receptor)
- Ctsh (cathepsin H)
- Cx3cr1 (C-X3-C motif chemokine receptor 1)
- Cxcr1 (C-X-C motif chemokine receptor 1)
- Cxcr2 (C-X-C motif chemokine receptor 2)
- Cxcr3 (C-X-C motif chemokine receptor 3)
- Cxcr4 (C-X-C motif chemokine receptor 4)
- Cxcr5 (C-X-C motif chemokine receptor 5)
- Cxcr6 (C-X-C motif chemokine receptor 6)
- Ebi3 (Epstein-Barr virus induced 3)
- ENSRNOG00000067708
- ENSRNOG00000069029
- Epor (erythropoietin receptor)
- F3 (coagulation factor III, tissue factor)
- Fcar (Fc alpha receptor)
- Fcer1a (Fc epsilon receptor Ia)
- Fcer1g (Fc epsilon receptor Ig)
- Fcer2 (Fc epsilon receptor II)
- Fcgr1a (Fc gamma receptor 1A)
- Fcgr2a (Fc gamma receptor 2A)
- Fcgr2b (Fc gamma receptor 2B)
- Fcgrt (Fc gamma receptor and transporter)
- Fcmr (Fc mu receptor)
- Flt3 (Fms related receptor tyrosine kinase 3)
- Fpr1 (formyl peptide receptor 1)
- Fpr2 (formyl peptide receptor 2)
- Fpr2l1 (formyl peptide receptor 2 like 1)
- Fpr2l3 (formyl peptide receptor 2 like 3)
- Fzd4 (frizzled class receptor 4)
- Gfra1 (GDNF family receptor alpha 1)
- Gfra2 (GDNF family receptor alpha 2)
- Gfra3 (GDNF family receptor alpha 3)
- Gfra4 (GDNF family receptor alpha 4)
- Gfral (GDNF family receptor alpha like)
- Ghr (growth hormone receptor)
- Gpr25 (G protein-coupled receptor 25)
- Gpr35 (G protein-coupled receptor 35)
- Gpr75 (G protein-coupled receptor 75)
- Ifnar1 (interferon alpha and beta receptor subunit 1)
- Ifnar2 (interferon alpha and beta receptor subunit 2)
- Ifngr1 (interferon gamma receptor 1)
- Ifngr2 (interferon gamma receptor 2)
- Ifnlr1 (interferon, lambda receptor 1)
- Il10ra (interleukin 10 receptor subunit alpha)
- Il10rb (interleukin 10 receptor subunit beta)
- Il11ra1 (interleukin 11 receptor subunit alpha 1)
- Il12b (interleukin 12B)
- Il12rb1 (interleukin 12 receptor subunit beta 1)
- Il12rb2 (interleukin 12 receptor subunit beta 2)
- Il13ra1 (interleukin 13 receptor subunit alpha 1)
- Il13ra2 (interleukin 13 receptor subunit alpha 2)
- Il15ra (interleukin 15 receptor subunit alpha)
- Il17ra (interleukin 17 receptor A)
- Il17rb (interleukin 17 receptor B)
- Il17rc (interleukin 17 receptor C)
- Il17rd (interleukin 17 receptor D)
- Il17re (interleukin 17 receptor E)
- Il18r1 (interleukin 18 receptor 1)
- Il18rap (interleukin 18 receptor accessory protein)
- Il1r1 (interleukin 1 receptor type 1)
- Il1r2 (interleukin 1 receptor type 2)
- Il1rap (interleukin 1 receptor accessory protein)
- Il1rapl2 (interleukin 1 receptor accessory protein-like 2)
- Il1rl1 (interleukin 1 receptor-like 1)
- Il1rl2 (interleukin 1 receptor-like 2)
- Il20rb (interleukin 20 receptor subunit beta)
- Il21r (interleukin 21 receptor)
- Il22ra1 (interleukin 22 receptor subunit alpha 1)
- Il22ra2 (interleukin 22 receptor subunit alpha 2)
- Il23r (interleukin 23 receptor)
- Il27ra (interleukin 27 receptor subunit alpha)
- Il2ra (interleukin 2 receptor subunit alpha)
- Il2rb (interleukin 2 receptor subunit beta)
- Il2rg (interleukin 2 receptor subunit gamma)
- Il31ra (interleukin 31 receptor A)
- Il3ra (interleukin 3 receptor subunit alpha)
- Il4r (interleukin 4 receptor)
- Il5ra (interleukin 5 receptor subunit alpha)
- Il6r (interleukin 6 receptor)
- Il6st (interleukin 6 cytokine family signal transducer)
- Il7r (interleukin 7 receptor)
- Il9r (interleukin 9 receptor)
- Klrc1 (killer cell lectin like receptor C1)
- Klrc2 (killer cell lectin like receptor C2)
- Klrd1 (killer cell lectin like receptor D1)
- Klrk1 (killer cell lectin like receptor K1)
- Lepr (leptin receptor)
- Lifr (LIF receptor subunit alpha)
- Lilrb2 (leukocyte immunoglobulin like receptor B2)
- Lilrb3 (leukocyte immunoglobulin like receptor B3)
- Lilrc2 (leukocyte immunoglobulin-like receptor, subfamily C, member 2)
- LOC134481532 (low affinity immunoglobulin gamma Fc region receptor III)
- LOC134485274 (leukocyte immunoglobulin-like receptor subfamily B member 3-like)
- Mas1 (MAS1 proto-oncogene, G protein-coupled receptor)
- Mfsd6 (major facilitator superfamily domain containing 6)
- Mpl (MPL proto-oncogene, thrombopoietin receptor)
- Mrgprx1 (MAS related GPR family member X1)
- Mrgprx2 (MAS related GPR family member X2)
- Osmr (oncostatin M receptor)
- Pigr (polymeric immunoglobulin receptor)
- Pirb (paired Ig-like receptor B)
- Prlr (prolactin receptor)
- Xcr1 (X-C motif chemokine receptor 1)

Identifier: GO:0140375
Parent terms: is a signaling receptor activity
Child terms with annotated genes: complement receptor activity (9); cytokine receptor activity (99); immunoglobulin receptor activity (12); MHC class I receptor activity (11); MHC class Ib receptor activity (5); MHC class II receptor activity (4)
